Mycolicibacterium thermoresistibile ATCC 19527: curated Gene Ontology annotations
Source: UniProt-GOA
Evidence codes: EXP inferred from experiment; ISS sequence or structural similarity

gamma-glutamyl hercynylcysteine sulfoxide synthase activity (molecular function, GO:0044875)
- egtB (Hercynine oxygenase): enables, EXP PMID:25597398

trehalose transmembrane transporter activity (molecular function, GO:0015574)
- lpqY (Trehalose-binding lipoprotein LpqY): enables, ISS

ATP-binding cassette (ABC) transporter complex (cellular component, GO:0043190)
- lpqY: part of, ISS

periplasmic space (cellular component, GO:0042597)
- lpqY: located in, ISS

plasma membrane (cellular component, GO:0005886)
- irtA (Mycobactin import ATP-binding/permease protein IrtA): located in, EXP PMID:32296173
- irtB (Mycobactin import ATP-binding/permease protein IrtB): located in, EXP PMID:32296173
